Gene set: lichen planus
Species: Homo sapiens
Database: Harmonizome dataset DISEASES Text-mining Gene-Disease Association Evidence Scores
Description: A lichen disease that is located_in skin, located_in tongue or located_in oral mucosa, which presents itself in the form of papules, lesions or rashes. The cause is not known. (Human Disease Ontology, DOID_9201)
Set type: disease
Association: gene-disease associations from automated text-mining of biomedical literature
Measurement: association by text-mining

Genes (194):
COL17A1, LPP, CD4, TCHHL1, ICAM1, CD79A, PPL, CXCR3, CXCL9, DSG1, IVL, COL7A1, TP53, GZMB, FLG, RPRD1B, CXCL11, DSP, A2ML1, MX1, CMKLR1, CDSN, CLEC4C, CXCL10, CD68,
SNRPA1, PRF1, TNF, LORICRIN, PCNA, DSC1, FOXP3, TLR2, IFNA1, FLG2, ITGAL, IKBKG, EVPL, EMCN, KRT10, TIA1, DSG3, TNFRSF1B, DEFB4A, SCGB2A2, IL2, RAB12, LPIN3, IL4, HLA-DRB1,
CMA1, IL6, IFNK, ITGA6, CD58, VCAM1, PABPN1, FASLG, TAC1, IL1A, HSPA4, FN1, RORC, CASP3, FMN1, CCL5, ACP3, KRT14, GP6, HSPD1, BAX, KRT15, XYLT2, GP5, TLR1,
CABIN1, KRT2, ITGA9, CD69, CD80, B3GAT1, KIR3DL2, DEFB103A, CERT1, CCR5, NCAM1, TXNL4B, S100A9, NRG2, KRT16, RARRES2, CCR6, MMP9, TLR4, FGF7, DEFB103B, LYZ, IL2RA, RIPK1, MLANA,
MMP1, TNC, C3, OAZ1, PMEL, BATF2, CYP2D7, CKS1B, HSPB7, SELE, KRT13, OAT, CYP2D6, TGFB1, IFNA2, IFNL2, IFI27, ITGAM, PHYH, BCL2, TTC34, CD34, NNAT, SCARB2, CASP2,
AMY1B, AMY1A, AMY1C, PTGS2, MMP28, COL14A1, CD36, ALPP, MIR26B, MMP19, MIR27B, POU3F2, TNFRSF18, ANKK1, BPIFA1, NPS, GATA3, PPT2, ITGA2, BLMH, CSF2, FUT7, MMP2, HECA, SCARB1,
CXCL1, CASP14, ITGB2, CDKN2A, PEG3, ALPG, ALPL, G6PD, SEBOX, CD209, HOPX, DUSP1, ZBTB48, MMP3, IL17A, CXCL8, RAD21, PDCD1LG2, COX5A, MMP7, ELF3, ACE, CD40, HLA-DRB4, DDIT4,
MIR137, DST, ZDHHC23, EGFR, LAMP3, LARS1, CD44, SAT1, AP1M2, DSC2, HVCN1, TIRAP, ERBB2, HSPG2, HLA-DRB5, KLK5, MIR93, ELP1, IFNL1
